Organism: Homo sapiens
Source: Blood transcription modules (Li and others, 2014)

Genes (37):
ABCA8 ADAM2 ASTN1 CADM2 CCR9 CD52 CHL1 CLDN17 CSMD1 CXADR EPHA3 FCGR2B FREM2 GJC1 GLP2R GRAMD1C GYPA ITM2C JAM3 LINGO1 NCAM2 NKAIN4 NLGN1 NLGN4Y NOX4
NPY1R OR11A1 PCDHA3 PTPRR SCN1A SORCS3 SSPN TACR3 TAS2R10 TNFRSF13B TNFRSF17 TRHDE

Module: Memory B cell surface signature (S9)
